microRNA set: Slc35d1
Species: Mus musculus
Database: miEAA, miRTarBase mature

microRNAs (1):
mmu-miR-324-3p
